# PHLDB1

Organism: Homo sapiens
Source: miEAA, NPInter precursor

microRNAs (3):
hsa-mir-216b, hsa-mir-24-1, hsa-mir-206
